Compound: WAY-278563
Species: Homo sapiens
Database: Probes & Drugs

Targets (5):
- KDM4E (lysine demethylase 4E): biochemical pActivity 4.55
- CYP1A2 (cytochrome P450 family 1 subfamily A member 2): biochemical pActivity 5.6
- HPGD (15-hydroxyprostaglandin dehydrogenase): biochemical pActivity 4.6
- ALDH1A1 (aldehyde dehydrogenase 1 family member A1): biochemical pActivity 4.5
- CYP2C19 (cytochrome P450 family 2 subfamily C member 19): biochemical pActivity 4.5
